# DNA metabolic process

Organism: Arabidopsis thaliana
Source: Gene Ontology annotations
Aspect: biological process
Further genes annotated only to more specific terms: 443
Evidence codes: IDA direct assay; IEA electronic annotation; IMP mutant phenotype; ISS sequence or structural similarity; TAS traceable author statement

Any cellular metabolic process involving deoxyribonucleic acid. This is one of the two main types of nucleic acid, consisting of a long, unbranched macromolecule formed from one, or more commonly, two, strands of linked deoxyribonucleotides.

Genes annotated directly (4):
- RAD51 (RAS associated with diabetes protein 51): acts upstream of or within, IDA PMID:20227352; TAS PMID:9520262 | involved in, IEA
- NIH (nuclear DEIH-boxhelicase): acts upstream of or within, ISS PMID:10471743
- DMC1 (DNA repair (Rad51) family protein): acts upstream of or within, IDA PMID:20227352 | involved in, IEA
- AE7 (MIP18 family protein (DUF59)): acts upstream of or within, IMP PMID:23104832

Genes annotated directly: involved in, IEA (25):
GYRA, AT1G52530, INO80, AT2G25100, ATSPO11-1, SPO11-2, RPA70D, RECA3, AT1G20750, RPA1A, STN1, RPA70C, AT1G49250, RECA2, RPA70B, LIG6, AT1G20720, AT4G32700, MLH3, RECA1, AT4G19130, RHL2, REV3, AT3G32920, TOPII

Identifier: GO:0006259
Synonyms: cellular DNA metabolism; DNA metabolism
Parent terms: is a nucleic acid metabolic process
Child terms with annotated genes: telomere maintenance (30); DNA double-strand break processing (8); formation of extrachromosomal circular DNA (1); DNA replication (139); DNA topological change (13); DNA replication initiation (23); DNA repair (338); base-excision repair, AP site formation (6); base-excision repair, gap-filling (4); nucleotide-excision repair, DNA gap filling (5); DNA damage tolerance (15); DNA modification (2); DNA catabolic process (11); DNA recombination (192); DNA integration (6); DNA strand elongation (18); mitochondrial DNA metabolic process (7); plastid DNA metabolic process (2); DNA replication, Okazaki fragment processing (2); meiotic DNA double-strand break formation (9); DNA strand invasion (4); DNA protection (1); maintenance of DNA repeat elements (3); DNA-templated DNA replication maintenance of fidelity (16); resolution of DNA recombination intermediates (1); DNA biosynthetic process (49); chromosomal 5-methylcytosine DNA demethylation pathway (5)
